# GO0007029 endoplasmic reticulum organization

Organism: Rattus norvegicus
Source: miEAA, miRWalk GO mature

microRNAs (3):
rno-miR-29c-3p, rno-miR-29a-3p, rno-miR-29b-3p
